Organism: Homo sapiens
Source: Harmonizome dataset Reactome Pathways 2024
Set type: pathway
Association: protein-pathway associations from curated pathways
Measurement: association by literature curation

Genes (39):
APC, CDK1, ESR1, IFIH1, IKBKG, MAVS, NOD1, NOD2, OTUB1, OTUB2, OTUD3, OTUD5, OTUD7A, OTUD7B, PTEN, RHOA, RIGI, RIPK1, RIPK2, RNF128, RNF135, RPS27A, TNFAIP3, TNIP1, TNIP2,
TNIP3, TP53, TRAF3, TRAF6, TRIM25, TRIM4, UBA52, UBB, UBC, UBE2D1, VCP, VCPIP1, YOD1, ZRANB1

Gene set: Ovarian tumor domain proteases
Link: https://reactome.org/PathwayBrowser/#/R-HSA-5689896
